Organism: Homo sapiens
Source: TFLink, small- and large-scale evidence (part 3 of 5)

Targets, continued:
ISOC1, ISOC2, IST1, ISX, ISY1, ISYNA1, ITCH, ITFG1, ITFG2, ITGA1, ITGA11, ITGA2, ITGA2B, ITGA3, ITGA4, ITGA5, ITGA6, ITGA7, ITGA8, ITGA9, ITGAE, ITGAL, ITGAM, ITGAV, ITGAX,
ITGB1, ITGB1BP1, ITGB1BP2, ITGB2, ITGB3, ITGB3BP, ITGB4, ITGB5, ITGB7, ITGB8, ITGBL1, ITIH1, ITIH4, ITIH5, ITIH6, ITK, ITLN2, ITM2A, ITM2B, ITM2C, ITPA, ITPK1, ITPKA, ITPKB, ITPKC,
ITPR1, ITPR2, ITPR3, ITPRID2, ITPRIP, ITPRIPL1, ITPRIPL2, ITSN1, ITSN2, IVD, IVL, IVNS1ABP, IWS1, IYD, IZUMO1, IZUMO2, IZUMO4, JADE1, JADE2, JADE3, JAG1, JAG2, JAGN1, JAK1, JAK2,
JAK3, JAKMIP1, JAKMIP2, JAKMIP3, JAM2, JAM3, JAML, JARID2, JAZF1, JCAD, JDP2, JKAMP, JMJD1C, JMJD4, JMJD6, JMJD7, JMJD8, JMY, JOSD1, JOSD2, JPH1, JPH2, JPH3, JPH4, JPT1,
JPT2, JRK, JRKL, JSRP1, JTB, JUN, JUNB, JUND, JUP, KALRN, KANK1, KANK2, KANK3, KANK4, KANSL1, KANSL1L, KANSL2, KANSL3, KANTR, KARS1, KASH5, KAT14, KAT2A, KAT2B, KAT5,
KAT6A, KAT6B, KAT7, KAT8, KATNA1, KATNAL1, KATNAL2, KATNB1, KATNBL1, KATNIP, KAZALD1, KAZN, KBTBD11, KBTBD12, KBTBD2, KBTBD3, KBTBD4, KBTBD6, KBTBD7, KBTBD8, KCMF1, KCNA1, KCNA10, KCNA2, KCNA3,
KCNA4, KCNA5, KCNA6, KCNAB1, KCNAB2, KCNAB3, KCNB1, KCNB2, KCNC1, KCNC2, KCNC3, KCNC4, KCND1, KCND2, KCND3, KCNE2, KCNE4, KCNF1, KCNG1, KCNG3, KCNG4, KCNH1, KCNH2, KCNH3, KCNH4,
KCNH5, KCNH6, KCNH7, KCNH8, KCNIP1, KCNIP2, KCNIP3, KCNIP4, KCNJ10, KCNJ11, KCNJ14, KCNJ15, KCNJ16, KCNJ2, KCNJ3, KCNJ4, KCNJ5, KCNJ5-AS1, KCNJ6, KCNJ8, KCNK1, KCNK10, KCNK12, KCNK13, KCNK15,
KCNK2, KCNK3, KCNK4, KCNK5, KCNK6, KCNK7, KCNK9, KCNMA1, KCNMB2, KCNMB4, KCNN1, KCNN2, KCNN3, KCNN4, KCNQ1, KCNQ2, KCNQ3, KCNQ4, KCNQ5, KCNS1, KCNS2, KCNS3, KCNT1, KCNT2, KCNV1,
KCP, KCTD1, KCTD10, KCTD11, KCTD12, KCTD13, KCTD14, KCTD15, KCTD16, KCTD17, KCTD18, KCTD19, KCTD2, KCTD20, KCTD21, KCTD3, KCTD5, KCTD6, KCTD7, KCTD8, KCTD9, KDELR1, KDELR2, KDELR3, KDF1,
KDM1A, KDM1B, KDM2A, KDM2B, KDM3A, KDM3B, KDM4A, KDM4B, KDM4C, KDM4D, KDM5A, KDM5B, KDM5C, KDM5D, KDM6A, KDM6B, KDM7A, KDM8, KDR, KDSR, KEAP1, KEL, KGD4, KHDC1, KHDC3L,
KHDC4, KHDRBS1, KHDRBS2, KHDRBS3, KHK, KHNYN, KHSRP, KIAA0040, KIAA0232, KIAA0319, KIAA0319L, KIAA0408, KIAA0513, KIAA0586, KIAA0753, KIAA0825, KIAA0930, KIAA1143, KIAA1191, KIAA1217, KIAA1328, KIAA1549, KIAA1549L, KIAA1586, KIAA1614,
KIAA1671, KIAA1755, KIAA1958, KIAA2013, KICS2, KIDINS220, KIF11, KIF12, KIF13A, KIF13B, KIF14, KIF15, KIF16B, KIF17, KIF18A, KIF18B, KIF19, KIF1A, KIF1B, KIF1C, KIF20A, KIF20B, KIF21A, KIF21B, KIF22,
KIF23, KIF24, KIF25, KIF26A, KIF26B, KIF27, KIF2A, KIF2B, KIF2C, KIF3A, KIF3B, KIF3C, KIF4A, KIF5A, KIF5B, KIF5C, KIF6, KIF7, KIF9, KIFAP3, KIFBP, KIFC1, KIFC2, KIFC3, KIN,
KIR3DL1, KIR3DL2, KIR3DX1, KIRREL1, KIRREL2, KIRREL3, KISS1, KISS1R, KIT, KITLG, KIZ, KL, KLC1, KLC2, KLC3, KLC4, KLF1, KLF10, KLF11, KLF13, KLF14, KLF15, KLF16, KLF17, KLF2,
KLF3, KLF4, KLF5, KLF6, KLF7, KLHDC1, KLHDC10, KLHDC2, KLHDC3, KLHDC4, KLHDC8A, KLHDC8B, KLHDC9, KLHL10, KLHL11, KLHL12, KLHL13, KLHL14, KLHL15, KLHL17, KLHL18, KLHL2, KLHL20, KLHL21, KLHL22,
KLHL23, KLHL24, KLHL25, KLHL26, KLHL27, KLHL28, KLHL29, KLHL3, KLHL31, KLHL32, KLHL35, KLHL36, KLHL38, KLHL4, KLHL40, KLHL42, KLHL5, KLHL6, KLHL7, KLHL8, KLHL9, KLK1, KLK10, KLK12, KLK14,
KLK15, KLK2, KLK3, KLK4, KLK6, KLK8, KLLN, KLRB1, KLRC1, KLRC4-KLRK1, KLRD1, KLRG1, KLRG2, KLRK1, KMO, KMT2A, KMT2B, KMT2C, KMT2D, KMT2E, KMT5A, KMT5B, KMT5C, KNCN, KNDC1,
KNG1, KNL1, KNOP1, KNSTRN, KNTC1, KPLCE, KPNA1, KPNA2, KPNA3, KPNA4, KPNA5, KPNA6, KPNA7, KPNB1, KPTN, KRABD1, KRABD2, KRABD3, KRABD4, KRABD5, KRAS, KRCC1, KREMEN1, KREMEN2, KRI1,
KRIT1, KRR1, KRT1, KRT10, KRT10-AS1, KRT13, KRT14, KRT15, KRT16, KRT17, KRT18, KRT19, KRT2, KRT222, KRT23, KRT25, KRT31, KRT32, KRT33A, KRT33B, KRT4, KRT40, KRT5, KRT6A, KRT6B,
KRT6C, KRT7, KRT73, KRT74, KRT75, KRT76, KRT78, KRT79, KRT8, KRT80, KRT81, KRT82, KRT83, KRT86, KRTAP10-2, KRTAP12-2, KRTAP19-1, KRTAP2-3, KRTAP2-4, KRTAP20-3, KRTAP24-1, KRTAP3-1, KRTAP3-2, KRTAP4-2, KRTAP4-6,
KRTAP4-8, KRTAP5-11, KRTAP5-5, KRTAP5-7, KRTAP5-9, KRTAP6-1, KRTCAP2, KRTCAP3, KRTDAP, KSR1, KSR2, KTI12, KTN1, KXD1, KY, KYAT1, KYAT3, KYNU, L1CAM, L1TD1, L2HGDH, L3HYPDH, L3MBTL1, L3MBTL2, L3MBTL3,
L3MBTL4, LACC1, LACRT, LACTB, LACTB2, LACTBL1, LAD1, LAG3, LAGE3, LAIR1, LAIR2, LAMA1, LAMA2, LAMA3, LAMA4, LAMA5, LAMB1, LAMB2, LAMB3, LAMB4, LAMC1, LAMC2, LAMC3, LAMP1, LAMP2,
LAMP3, LAMTOR1, LAMTOR2, LAMTOR3, LAMTOR4, LAMTOR5, LANCL1, LANCL2, LANCL3, LAP3, LAPTM4A, LAPTM4B, LAPTM5, LARGE1, LARGE2, LARP1, LARP1B, LARP4, LARP4B, LARP6, LARP7, LARS1, LARS2, LAS1L, LASP1,
LAT, LAT2, LATS1, LATS2, LAX1, LAYN, LBH, LBHD1, LBP, LBR, LBX2, LCA5, LCA5L, LCE1A, LCE1D, LCE2A, LCE3A, LCE3B, LCE5A, LCK, LCLAT1, LCMT1, LCMT2, LCN10, LCN15,
LCN2, LCN9, LCNL1, LCOR, LCORL, LCP1, LCP2, LCT, LCTL, LDAF1, LDAH, LDB1, LDB2, LDB3, LDHA, LDHB, LDHD, LDLR, LDLRAD3, LDLRAD4, LDLRAP1, LDOC1, LEF1, LEFTY1, LEFTY2,
LEKR1, LELP1, LEMD1, LEMD2, LEMD3, LENG1, LENG8, LEO1, LEP, LEPR, LEPROT, LEPROTL1, LETM1, LETM2, LETMD1, LFNG, LGALS1, LGALS13, LGALS14, LGALS3, LGALS3BP, LGALS4, LGALS7, LGALS8, LGALSL,
LGI2, LGI3, LGI4, LGMN, LGR4, LGR5, LGR6, LHB, LHFPL1, LHFPL2, LHFPL3, LHFPL4, LHFPL5, LHFPL6, LHFPL7, LHPP, LHX1, LHX2, LHX3, LHX4, LHX5, LHX6, LHX9, LIAS, LIAT1,
LIFR, LIG1, LIG3, LIG4, LILRA1, LILRA2, LILRB1, LILRB2, LIMA1, LIMCH1, LIMD1, LIMD2, LIME1, LIMK1, LIMK2, LIMS1, LIMS2, LIN28A, LIN28B, LIN37, LIN52, LIN54, LIN7A, LIN7B, LIN7C,
LIN9, LINC02693, LINC02694, LINC02914, LINC03040, LINC03042, LINGO1, LINS1, LIPA, LIPC, LIPE, LIPG, LIPH, LIPI, LIPT1, LIPT2, LITAF, LITAFD, LIX1, LIX1L, LKAAEAR1, LLGL1, LLGL2, LLPH, LMAN1,
LMAN1L, LMAN2, LMAN2L, LMBR1, LMBR1L, LMBRD1, LMBRD2, LMCD1, LMF1, LMF2, LMLN, LMNA, LMNB1, LMNB2, LMNTD1, LMNTD2, LMO1, LMO2, LMO3, LMO4, LMO7, LMO7DN, LMOD1, LMTK1, LMTK2,
LMTK3, LMX1A, LMX1B, LNP1, LNPEP, LNPK, LNX1, LNX2, LOC101059915, LOC102723971, LOC102724159, LOC102724560, LOC102724594, LOC112694756, LOC402624, LOC441493, LOC645967, LOC730098, LONP1, LONP2, LONRF1, LONRF2, LONRF3, LORICRIN, LOX,
LOXHD1, LOXL1, LOXL2, LOXL3, LOXL4, LPAR1, LPAR2, LPAR3, LPAR4, LPAR6, LPCAT1, LPCAT2, LPCAT3, LPCAT4, LPGAT1, LPIN1, LPIN2, LPIN3, LPO, LPP, LPXN, LRAT, LRATD1, LRATD2, LRBA,
LRCH1, LRCH3, LRCH4, LRFN2, LRFN3, LRFN4, LRFN5, LRGUK, LRIF1, LRIG1, LRIG2, LRIG3, LRMDA, LRP1, LRP10, LRP11, LRP12, LRP1B, LRP2, LRP2BP, LRP3, LRP4, LRP5, LRP5L, LRP6,
LRP8, LRPAP1, LRPPRC, LRR1, LRRC1, LRRC10B, LRRC14, LRRC14B, LRRC15, LRRC17, LRRC2, LRRC20, LRRC23, LRRC24, LRRC25, LRRC26, LRRC27, LRRC28, LRRC3, LRRC32, LRRC34, LRRC36, LRRC37A2, LRRC37A3, LRRC37B,
LRRC4, LRRC40, LRRC41, LRRC42, LRRC43, LRRC45, LRRC46, LRRC47, LRRC49, LRRC4B, LRRC4C, LRRC52, LRRC56, LRRC57, LRRC58, LRRC59, LRRC61, LRRC63, LRRC69, LRRC7, LRRC71, LRRC74A, LRRC74B, LRRC75A, LRRC75B,
LRRC8A, LRRC8B, LRRC8C, LRRC8D, LRRC8E, LRRC9, LRRCC1, LRRD1, LRRFIP1, LRRFIP2, LRRIQ1, LRRIQ3, LRRIQ4, LRRK1, LRRK2, LRRN1, LRRN2, LRRTM1, LRRTM2, LRRTM3, LRSAM1, LRTM3, LRTOMT, LRWD1, LSAMP,
LSG1, LSM1, LSM10, LSM11, LSM12, LSM14A, LSM14B, LSM2, LSM3, LSM4, LSM5, LSM6, LSM7, LSM8, LSMEM1, LSP1, LSR, LSS, LTA4H, LTAP1, LTB4R, LTB4R2, LTBP1, LTBP2, LTBP3,
LTBP4, LTBR, LTC4S, LTF, LTK, LTN1, LTO1, LTV1, LUC7L, LUC7L2, LUC7L3, LURAP1, LURAP1L, LUZP1, LUZP2, LVRN, LXN, LY6E, LY6G5C, LY6G6F, LY6H, LY6K, LY75, LY9, LYAR,
LYL1, LYN, LYNX1, LYNX1-SLURP2, LYPD1, LYPD3, LYPD5, LYPD6, LYPD6B, LYPLA1, LYPLA2, LYPLAL1, LYRM1, LYRM2, LYRM4, LYRM7, LYRM9, LYSET, LYSMD1, LYSMD2, LYSMD3, LYSMD4, LYST, LYZL1, LYZL2,
LYZL6, LZIC, LZTFL1, LZTR1, LZTS1, LZTS2, LZTS3, M1AP, M6PR, MAB21L3, MACC1, MACF1, MACIR, MACO1, MACROD1, MACROD2, MACROH2A1, MACROH2A2, MAD1L1, MAD2L1, MAD2L1BP, MAD2L2, MADCAM1, MADD, MAEA,
MAEL, MAF, MAF1, MAFA, MAFB, MAFF, MAFG, MAFK, MAG, MAGEA1, MAGEA10, MAGEA12, MAGEA8, MAGEB1, MAGEB2, MAGEC3, MAGED1, MAGED2, MAGEE1, MAGEF1, MAGEH1, MAGEL2, MAGI1, MAGI2, MAGI3,
MAGIX, MAGOH, MAGOHB, MAGT1, MAIP1, MAJIN, MAK, MAK16, MAL2, MALL, MALRD1, MALSU1, MALT1, MAMDC2, MAMDC4, MAML1, MAML2, MAML3, MAMLD1, MAMSTR, MAN1A1, MAN1A2, MAN1B1, MAN1C1, MAN2A1,
MAN2A2, MAN2B1, MAN2B2, MAN2C1, MANBA, MANBAL, MANEA, MANEAL, MANF, MANSC1, MAOA, MAP10, MAP1A, MAP1B, MAP1LC3A, MAP1LC3B, MAP1LC3B2, MAP1S, MAP2, MAP2K1, MAP2K2, MAP2K3, MAP2K4, MAP2K5, MAP2K6,
MAP2K7, MAP3K1, MAP3K10, MAP3K11, MAP3K12, MAP3K13, MAP3K14, MAP3K15, MAP3K2, MAP3K20, MAP3K21, MAP3K3, MAP3K4, MAP3K5, MAP3K6, MAP3K7, MAP3K7CL, MAP3K8, MAP3K9, MAP4, MAP4K1, MAP4K2, MAP4K3, MAP4K4, MAP4K5,
MAP6, MAP6D1, MAP7, MAP7D1, MAP7D2, MAP7D3, MAP9, MAPDA, MAPK1, MAPK10, MAPK11, MAPK12, MAPK13, MAPK14, MAPK15, MAPK1IP1L, MAPK3, MAPK4, MAPK6, MAPK7, MAPK8, MAPK8IP1, MAPK8IP2, MAPK8IP3, MAPK9,
MAPKAP1, MAPKAPK2, MAPKAPK3, MAPKAPK5, MAPKBP1, MAPRE1, MAPRE2, MAPRE3, MAPT, MARCHF1, MARCHF10, MARCHF11, MARCHF2, MARCHF3, MARCHF4, MARCHF5, MARCHF6, MARCHF7, MARCHF8, MARCHF9, MARCKS, MARCKSL1, MARCO, MARCOL, MARF1,
MARK1, MARK2, MARK3, MARK4, MARS1, MARS2, MARVELD1, MARVELD2, MARVELD3, MASP1, MASP2, MAST1, MAST2, MAST3, MAST4, MASTL, MAT2A, MAT2B, MATCAP1, MATCAP2, MATK, MATN1, MATN2, MATN3, MATN4,
MATR3, MAU2, MAVS, MAX, MAZ, MB, MB21D2, MBD1, MBD2, MBD3, MBD3L1, MBD4, MBD5, MBD6, MBIP, MBLAC1, MBLAC2, MBNL1, MBNL2, MBNL3, MBOAT1, MBOAT2, MBOAT7, MBP, MBTD1,
MBTPS1, MBTPS2, MC3R, MC4R, MC5R, MCAM, MCAT, MCC, MCCC1, MCCC2, MCEE, MCEMP1, MCF2L, MCF2L2, MCFD2, MCIDAS, MCL1, MCM10, MCM2, MCM3, MCM3AP, MCM4, MCM5, MCM6, MCM7,
MCM8, MCM9, MCMBP, MCMDC2, MCOLN1, MCOLN2, MCOLN3, MCPH1, MCRIP1, MCRIP2, MCRS1, MCTP1, MCTP2, MCTS1, MCU, MCUB, MCUR1, MDC1, MDFI, MDFIC, MDGA1, MDGA2, MDH1, MDH1B, MDH2,
MDK, MDM2, MDM4, MDN1, MDP1, MDS2, ME1, ME2, ME3, MEA1, MEAF6, MEAK7, MECOM, MECP2, MECR, MED1, MED10, MED11, MED12, MED12L, MED13, MED13L, MED14, MED15, MED16,
MED17, MED18, MED19, MED20, MED21, MED22, MED23, MED24, MED25, MED26, MED27, MED28, MED29, MED30, MED31, MED4, MED6, MED7, MED8, MED9, MEF2A, MEF2B, MEF2C, MEF2D, MEFV,
MEGF10, MEGF11, MEGF6, MEGF8, MEGF9, MEI1, MEI4, MEIG1, MEIOB, MEIOC, MEIOSIN, MEIS1, MEIS2, MEIS3, MELK, MELTF, MEMO1, MEN1, MEOX2, MEP1B, MEPCE, MERTK, MESD, MESP1, MEST,
MET, METAP1, METAP1D, METAP2, METRN, METRNL, METTL1, METTL13, METTL14, METTL15, METTL16, METTL17, METTL18, METTL21A, METTL22, METTL23, METTL24, METTL25, METTL25B, METTL26, METTL27, METTL2A, METTL2B, METTL3, METTL4,
METTL5, METTL6, METTL8, METTL9, MEX3A, MEX3B, MEX3C, MEX3D, MFAP1, MFAP2, MFAP3, MFAP3L, MFAP4, MFF, MFGE8, MFHAS1, MFN1, MFN2, MFNG, MFSD1, MFSD11, MFSD12, MFSD2A, MFSD6, MFSD6L,
MFSD8, MGA, MGARP, MGAT1, MGAT2, MGAT3, MGAT4A, MGAT4B, MGAT4C, MGAT5, MGAT5B, MGLL, MGME1, MGMT, MGP, MGRN1, MGST1, MGST2, MGST3, MIA2, MIA3, MIB1, MIB2, MICAL1, MICAL2,
MICAL3, MICALL1, MICALL2, MICB, MICOS10, MICOS10-NBL1, MICOS13, MICU1, MICU2, MICU3, MID1, MID1IP1, MID2, MIDEAS, MIDN, MIEF1, MIEF2, MIEN1, MIER1, MIER2, MIER3, MIF, MIF4GD, MIGA1, MIGA2,
MIIP, MILR1, MIMS1, MIMS2, MINAR1, MINDY1, MINDY2, MINDY3, MINDY4, MINK1, MINPP1, MIOS, MIOX, MIP, MIPEP, MIPOL1, MIR1915HG, MIR9-1HG, MIS12, MIS18A, MIS18BP1, MISFA, MISO1, MISP, MISP3,
MITD1, MITF, MIX23, MIXL1, MKI67, MKKS, MKLN1, MKNK1, MKNK2, MKRN1, MKRN2, MKRN2OS, MKRN3, MKS1, MKX, MLEC, MLF1, MLF2, MLH1, MLH3, MLIP, MLKL, MLLT1, MLLT10, MLLT11,
MLLT3, MLLT6, MLN, MLNR, MLPH, MLST8, MLX, MLXIP, MLXIPL, MLYCD, MMAA, MMAB, MMACHC, MMADHC, MMD, MME, MMEL1, MMGT1, MMP1, MMP11, MMP14, MMP15, MMP16, MMP17, MMP2,
MMP24, MMP24OS, MMP25, MMP28, MMP7, MMRN1, MMRN2, MMS19, MMS22L, MMUT, MN1, MNAT1, MND1, MNMIP1, MNS1, MNT, MNX1, MOAP1, MOB1A, MOB1B, MOB2, MOB3A, MOB3B, MOB3C, MOB4,
MOCOS, MOCS1, MOCS2, MOCS3, MOGAT1, MOGAT2, MOGAT3, MOGS, MOK, MON1A, MON1B, MON2, MORC1, MORC2, MORC3, MORC4, MORF4L1, MORF4L2, MORN1, MORN2, MORN3, MORN4, MORN5, MOSMO, MOSPD1,
MOSPD2, MOSPD3, MOV10, MOV10L1, MOXD1, MPC1, MPC2, MPDU1, MPDZ, MPG, MPHOSPH10, MPHOSPH6, MPHOSPH8, MPHOSPH9, MPI, MPIG6B, MPLKIP, MPND, MPO, MPP1, MPP2, MPP3, MPP4, MPP7, MPPE1,
MPPED1, MPPED2, MPRIP, MPST, MPV17, MPV17L, MPV17L2, MPZ, MPZL1, MPZL2, MPZL3, MR1, MRAP2, MRAS, MRC2, MRE11, MREG, MRFAP1, MRFAP1L1, MRGBP, MRGPRF, MRGPRX1, MRGPRX2, MRI1, MRLN,
MRM1, MRM2, MRM3, MRNIP, MRO, MROH1, MROH2A, MROH2B, MROH5, MROH6, MROH7, MROH8, MRPL1, MRPL10, MRPL11, MRPL12, MRPL13, MRPL14, MRPL15, MRPL16, MRPL17, MRPL18, MRPL19, MRPL2, MRPL20,
MRPL21, MRPL22, MRPL23, MRPL24, MRPL27, MRPL28, MRPL3, MRPL30, MRPL32, MRPL33, MRPL34, MRPL35, MRPL36, MRPL37, MRPL38, MRPL39, MRPL4, MRPL40, MRPL41, MRPL42, MRPL43, MRPL44, MRPL45, MRPL46, MRPL47,
MRPL48, MRPL49, MRPL50, MRPL51, MRPL52, MRPL53, MRPL54, MRPL55, MRPL57, MRPL58, MRPL9, MRPS10, MRPS11, MRPS12, MRPS14, MRPS15, MRPS16, MRPS17, MRPS18A, MRPS18B, MRPS18C, MRPS2, MRPS21, MRPS22, MRPS23,
MRPS24, MRPS25, MRPS26, MRPS27, MRPS28, MRPS30, MRPS31, MRPS33, MRPS34, MRPS35, MRPS5, MRPS6, MRPS7, MRPS9, MRRF, MRS2, MRTFA, MRTFB, MRTO4, MS4A14, MS4A15, MS4A6A, MS4A6E, MS4A7, MSANTD1,
MSANTD2, MSANTD3, MSANTD4, MSC, MSH2, MSH3, MSH4, MSH5, MSH6, MSI1, MSI2, MSL1, MSL2, MSL3, MSLN, MSMB, MSMO1, MSMP, MSN, MSR1, MSRA, MSRB1, MSRB3, MST1, MST1R,
MSTO1, MSX1, MSX2, MT-ATP6, MT-ATP8, MT-CO1, MT-CO3, MT-CYB, MT-ND1, MT-ND2, MT-ND3, MT-ND4, MT-ND4L, MT-ND5, MT-ND6, MT1A, MT1E, MT1F, MT1G, MT1M, MT1X, MT2A, MT3, MTA1, MTA2,
MTA3, MTAP, MTARC1, MTARC2, MTBP, MTCH1, MTCH2, MTCL1, MTCL2, MTCL3, MTCP1, MTDH, MTERF1, MTERF2, MTERF3, MTERF4, MTF1, MTF2, MTFMT, MTFP1, MTFR1, MTFR1L, MTFR2, MTG1, MTG2,
MTHFD1, MTHFD1L, MTHFD2, MTHFD2L, MTHFR, MTHFS, MTHFSD, MTIF2, MTIF3, MTLN, MTM1, MTMR1, MTMR10, MTMR11, MTMR12, MTMR14, MTMR2, MTMR3, MTMR4, MTMR7, MTMR8, MTMR9, MTNAP1, MTNR1A, MTO1,
MTOR, MTPAP, MTPN, MTR, MTRES1, MTREX, MTRF1, MTRF1L, MTRFR, MTRNR2L1, MTRNR2L10, MTRR, MTSS1, MTSS2, MTTP, MTURN, MTUS1, MTUS2, MTX1, MTX2, MTX3, MUC1, MUC12, MUC15, MUC16,
MUC17, MUC19, MUC20, MUC21, MUC22, MUC3A, MUC4, MUC5B, MUCL1, MUCL3, MUL1, MUS81, MUSK, MUSTN1, MUTYH, MVB12A, MVB12B, MVD, MVK, MVP, MX1, MX2, MXD1, MXD3, MXD4,
MXI1, MXRA5, MXRA7, MXRA8, MYADM, MYB, MYBBP1A, MYBL1, MYBL2, MYBPC1, MYBPC2, MYBPHL, MYC, MYCBP, MYCBP2, MYCBPAP, MYCL, MYCN, MYD88, MYDGF, MYEF2, MYEOV, MYG1, MYH10, MYH11,
MYH14, MYH15, MYH3, MYH6, MYH7, MYH7B, MYH9, MYL10, MYL11, MYL12A, MYL12B, MYL2, MYL3, MYL5, MYL6, MYL6B, MYL9, MYLIP, MYLK, MYLK2, MYLK3, MYLK4, MYMK, MYNN, MYO10,
MYO15A, MYO15B, MYO16, MYO18A, MYO18B, MYO19, MYO1B, MYO1C, MYO1D, MYO1E, MYO1F, MYO1G, MYO1H, MYO3A, MYO3B, MYO5A, MYO5B, MYO5C, MYO6, MYO7A, MYO7B, MYO9A, MYO9B, MYOCD, MYOD1,
MYOF, MYOM2, MYOM3, MYORG, MYOZ1, MYOZ3, MYPN, MYPOP, MYRF, MYRFL, MYRIP, MYSM1, MYT1, MYT1L, MYZAP, MZF1, MZT1, MZT2A, MZT2B, N4BP1, N4BP2, N4BP2L1, N4BP2L2, N4BP3, NAA10,
NAA11, NAA15, NAA16, NAA20, NAA25, NAA30, NAA35, NAA38, NAA40, NAA50, NAA60, NAA80, NAAA, NAALAD2, NAALADL2, NAB1, NAB2, NABP1, NABP2, NACA, NACA2, NACAD, NACC1, NACC2, NADK,
NADK2, NADSYN1, NAE1, NAF1, NAGA, NAGK, NAGLU, NAGPA, NAGS, NAIF1, NAIP, NALCN, NALF1, NALF2, NAMPT, NANOS1, NANOS2, NANOS3, NANP, NANS, NAP1L1, NAP1L3, NAP1L4, NAP1L5, NAP1L6P,
NAPA, NAPB, NAPEPLD, NAPG, NAPRT, NAPSA, NARF, NARS1, NARS2, NASP, NAT1, NAT10, NAT14, NAT16, NAT9, NATD1, NAV1, NAV2, NAV3, NAXD, NAXE, NBAS, NBDY, NBEA, NBEAL1,
NBEAL2, NBL1, NBN, NBPF1, NBPF11, NBPF12, NBPF14, NBPF15, NBPF19, NBPF26, NBPF3, NBPF6, NBPF9, NBR1, NCALD, NCAM1, NCAM2, NCAN, NCAPD2, NCAPD3, NCAPG, NCAPG2, NCAPH, NCAPH2, NCBP1,
NCBP2, NCBP2AS2, NCBP2L, NCBP3, NCCRP1, NCDN, NCEH1, NCF2, NCF4, NCK1, NCK2, NCKAP1, NCKAP1L, NCKAP5, NCKAP5L, NCKIPSD, NCLN, NCMAP, NCOA1, NCOA2, NCOA3, NCOA4, NCOA5, NCOA6, NCOA7,
NCOR1, NCOR2, NCR1, NCR2, NCR3LG1, NCS1, NCSTN, NDC1, NDC80, NDE1, NDEL1, NDFIP1, NDFIP2, NDN, NDNF, NDOR1, NDP, NDRG1, NDRG2, NDRG3, NDRG4, NDST1, NDST2, NDST3, NDST4,
NDUFA1, NDUFA10, NDUFA11, NDUFA12, NDUFA13, NDUFA2, NDUFA3, NDUFA5, NDUFA6, NDUFA7, NDUFA8, NDUFA9, NDUFAB1, NDUFAF1, NDUFAF2, NDUFAF3, NDUFAF4, NDUFAF5, NDUFAF6, NDUFAF7, NDUFAF8, NDUFB1, NDUFB10, NDUFB11, NDUFB2,
NDUFB3, NDUFB4, NDUFB5, NDUFB6, NDUFB7, NDUFB8, NDUFB9, NDUFC1, NDUFC2, NDUFC2-KCTD14, NDUFS1, NDUFS2, NDUFS3, NDUFS4, NDUFS5, NDUFS6, NDUFS7, NDUFS8, NDUFV1, NDUFV2, NDUFV3, NEB, NEBL, NECAB1, NECAB2,
NECAB3, NECAP1, NECAP2, NECTIN1, NECTIN2, NECTIN3, NECTIN4, NEDD1, NEDD4, NEDD4L, NEDD8, NEDD8-MDP1, NEDD9, NEFH, NEFL, NEFM, NEGR1, NEIL1, NEIL2, NEIL3, NEK1, NEK10, NEK11, NEK2, NEK3,
NEK4, NEK5, NEK6, NEK7, NEK8, NEK9, NELFA, NELFB, NELFCD, NELFE, NELL1, NELL2, NEMF, NEMP1, NEMP2, NENF, NEO1, NES, NET1, NETO1, NETO2, NEU1, NEU3, NEU4, NEURL1,
NEURL1B, NEURL2, NEURL3, NEURL4, NEUROD1, NEUROD4, NEUROD6, NEUROG1, NEUROG2, NEUROG3, NEXMIF, NEXN, NF1, NF2, NFASC, NFAT5, NFATC1, NFATC2, NFATC2IP, NFATC3, NFATC4, NFE2, NFE2L1, NFE2L2, NFE2L3,
NFIA, NFIB, NFIC, NFIL3, NFIX, NFKB1, NFKB2, NFKBIA, NFKBIB, NFKBID, NFKBIE, NFKBIL1, NFKBIZ, NFRKB, NFS1, NFU1, NFX1, NFXL1, NFYA, NFYB, NFYC, NGDN, NGEF, NGF, NGFR,
NGLY1, NGRN, NHEJ1, NHERF1, NHERF2, NHLH1, NHLRC1, NHLRC2, NHLRC3, NHP2, NHS, NHSL1, NHSL2, NHSL3, NIBAN1, NIBAN2, NIBAN3, NICN1, NICOL1, NID1, NID2, NIF3L1, NIFK, NIM1K, NIN,
NINJ1, NINJ2, NINL, NIP7, NIPA1, NIPA2, NIPAL1, NIPAL2, NIPAL3, NIPAL4, NIPBL, NIPSNAP1, NIPSNAP2, NIPSNAP3A, NIPSNAP3B, NISCH, NIT1, NIT2, NKAIN1, NKAIN2, NKAIN3, NKAIN4, NKAP, NKAPD1, NKD1,
NKD2, NKIRAS1, NKIRAS2, NKPD1, NKRF, NKTR, NKX1-2, NKX2-1, NKX2-3, NKX2-5, NKX2-8, NKX3-1, NKX3-2, NKX6-1, NLE1, NLGN1, NLGN2, NLGN3, NLGN4X, NLGN4Y, NLK, NLN, NLRC3, NLRC5, NLRP1,
NLRP11, NLRP12, NLRP14, NLRP2, NLRP3, NLRP4, NLRP5, NLRP6, NLRP7, NLRX1, NMB, NMBR, NMD3, NME1, NME2, NME3, NME4, NME5, NME6, NME7, NME8, NME9, NMNAT1, NMNAT2, NMNAT3,
NMRAL1, NMRK1, NMRK2, NMS, NMT1, NMT2, NMU, NMUR1, NMUR2, NNMT, NNT, NOA1, NOAZFP, NOB1, NOC2L, NOC3L, NOC4L, NOCT, NOD1, NOD2, NODAL, NOG, NOL10, NOL11, NOL12,
NOL3, NOL4, NOL4L, NOL6, NOL7, NOL8, NOL9, NOLC1, NOM1, NOMO1, NOMO2, NOMO3, NONO, NOP10, NOP14, NOP16, NOP2, NOP53, NOP56, NOP58, NOP9, NOPCHAP1, NOS1AP, NOS2, NOS3,
NOSIP, NOSTRIN, NOTCH1, NOTCH2, NOTCH2NLA, NOTCH3, NOTCH4, NOTO, NOTUM, NOVA1, NOVA2, NOX3, NOX4, NOX5, NOXA1, NOXO1, NPAS1, NPAS2, NPAS3, NPAS4, NPAT, NPB, NPBWR1, NPC1, NPC1L1,
NPC2, NPDC1, NPEPL1, NPEPPS, NPFFR1, NPFFR2, NPHP1, NPHP3, NPHP4, NPHS1, NPHS2, NPIPB2, NPIPB3, NPIPB7, NPL, NPLOC4, NPM1, NPM2, NPM3, NPNT, NPPA, NPPB, NPPC, NPR1, NPR2,
NPR3, NPRL2, NPRL3, NPTN, NPTX1, NPTX2, NPTXR, NPW, NPY1R, NPY2R, NPY5R, NQO1, NQO2, NR0B1, NR0B2, NR1D1, NR1D2, NR1H2, NR1H3, NR1H4, NR1I2, NR1I3, NR2C1, NR2C2, NR2C2AP,
NR2E1, NR2E3, NR2F1, NR2F2, NR2F6, NR3C1, NR3C2, NR4A1, NR4A2, NR4A3, NR5A2, NR6A1, NRAP, NRARP, NRAS, NRBF2, NRBP1, NRBP2, NRCAM, NRDC, NRDE2, NREP, NRF1, NRG1, NRG2,
NRG3, NRG4, NRGN, NRIP1, NRIP2, NRIP3, NRK, NRL, NRM, NRN1, NRN1L, NRP1, NRP2, NRROS, NRSN1, NRSN2, NRTN, NRXN1, NRXN2, NRXN3, NSA2, NSD1, NSD2, NSD3, NSDHL,
NSF, NSFL1C, NSG1, NSG2, NSL1, NSMAF, NSMCE1, NSMCE2, NSMCE3, NSMCE4A, NSMF, NSRP1, NSUN2, NSUN3, NSUN4, NSUN5, NSUN6, NSUN7, NT5C, NT5C1B, NT5C2, NT5C3A, NT5C3B, NT5DC1, NT5DC2,
NT5DC3, NT5E, NT5M, NTAN1, NTAQ1, NTF3, NTF4, NTHL1, NTM, NTMT1, NTN1, NTN3, NTN4, NTNG1, NTNG2, NTPCR, NTRK1, NTRK2, NTRK3, NTS, NTSR1, NTSR2, NUAK1, NUAK2, NUB1,
NUBP1, NUBP2, NUBPL, NUCB1, NUCB2, NUCKS1, NUCLEOLIN, NUDC, NUDCD1, NUDCD2, NUDCD3, NUDT1, NUDT10, NUDT11, NUDT12, NUDT13, NUDT14, NUDT15, NUDT16, NUDT16L1, NUDT17, NUDT18, NUDT19, NUDT2, NUDT21,
NUDT22, NUDT3, NUDT4, NUDT4B, NUDT5, NUDT6, NUDT7, NUDT8, NUDT9, NUF2, NUFIP1, NUFIP2, NUMA1, NUMB, NUMBL, NUP107, NUP133, NUP153, NUP155, NUP160, NUP188, NUP205, NUP210, NUP210L, NUP214,
NUP35, NUP37, NUP42, NUP43, NUP50, NUP54, NUP58, NUP62, NUP62CL, NUP85, NUP88, NUP93, NUP98, NUPR1, NUS1, NUSAP1, NUTF2, NUTM1, NVL, NWD1, NWD2, NXF1, NXF5, NXN, NXNL2,
NXPE3, NXPH3, NXPH4, NXT1, NXT2, NYAP1, OAF, OARD1, OAS1, OAS2, OAS3, OASL, OAT, OAZ1, OAZ2, OAZ3, OBI1, OBSCN-AS1, OBSL1, OCA2, OCC1, OCEL1, OCIAD1, OCIAD2, OCLN,
OCRL, ODAD1, ODAD2, ODAD3, ODAD4, ODAM, ODAPH, ODC1, ODF2, ODF2L, ODR4, OFCC1, OFD1, OGA, OGDH, OGDHL, OGFOD1, OGFOD2, OGFOD3, OGFR, OGFRL1, OGG1, OGT, OIP5, OIT3,
OLA1, OLFM1, OLFM2, OLFM3, OLFML1, OLFML2A, OLFML2B, OLFML3, OLIG1, OLIG2, OLR1, OMA1, ONECUT1, ONECUT2, ONECUT3, OOEP, OPA1, OPA3, OPALIN, OPHN1, OPLAH, OPN3, OPN4, OPRD1, OPRK1,
OPRL1, OPRM1, OPTC, OPTN, OR10H4, OR10J1, OR11H4, OR11L1, OR13C3, OR13F1, OR13H1, OR13J1, OR1F1, OR1I1, OR2AG1, OR2B2, OR2B6, OR2G6, OR2I1, OR2J3, OR2V1, OR2V2, OR2Y1, OR4D11, OR4D9,
OR4E2, OR4K13, OR4K5, OR4N5, OR4Q3, OR51A2, OR51B5, OR52B2, OR52N5, OR56A3, OR56B1, OR5A1, OR5A2, OR5B17, OR5F1, OR5M10, OR6C75, OR6J1, OR9A2, OR9Q1, ORAI1, ORAI2, ORAI3, ORC1, ORC2,
ORC3, ORC4, ORC5, ORC6, ORMDL1, ORMDL2, ORMDL3, OS9, OSBP, OSBP2, OSBPL10, OSBPL11, OSBPL1A, OSBPL2, OSBPL3, OSBPL5, OSBPL6, OSBPL7, OSBPL8, OSBPL9, OSCAR, OSCP1, OSER1, OSGEP, OSGEPL1,
OSGIN1, OSGIN2, OSM, OSMR, OSR1, OSR2, OST4, OSTC, OSTF1, OSTM1, OTOA, OTOG, OTOGL, OTOL1, OTOP2, OTOP3, OTOR, OTOS, OTUB1, OTUB2, OTUD1, OTUD3, OTUD4, OTUD5, OTUD6B,
OTUD7A, OTUD7B, OTULIN, OTULINL, OTX1, OVCA2, OVCH1, OVGP1, OVOL1, OVOL2, OXA1L, OXCT1, OXGR1, OXLD1, OXNAD1, OXR1, OXSM, OXSR1, OXTR, P2RX2, P2RX3, P2RX4, P2RX5, P2RX6, P2RX7,
P2RY1, P2RY10, P2RY11, P2RY14, P2RY2, P2RY4, P2RY6, P3H1, P3H2, P3H3, P3H4, P4HA1, P4HA2, P4HA3, P4HB, P4HTM, PA2G4, PAAF1, PAAT, PABIR1, PABIR2, PABIR3, PABPC1, PABPC1L, PABPC3,
PABPC4, PABPC4L, PABPC5, PABPN1, PACC1, PACRG, PACRGL, PACS1, PACS2, PACSIN1, PACSIN2, PACSIN3, PADI1, PADI2, PADI3, PADI4, PAF1, PAFAH1B1, PAFAH1B2, PAFAH1B3, PAFAH2, PAG1, PAGE4, PAGE5, PAGR1,
PAH, PAICS, PAIP1, PAIP2, PAIP2B, PAK1, PAK1IP1, PAK2, PAK3, PAK4, PAK5, PAK6, PALB2, PALD1, PALLD, PALM, PALM2AKAP2, PALM3, PALMD, PALS1, PALS2, PAM, PAM16, PAMR1, PAN2,
PAN3, PANK1, PANK2, PANK3, PANK4, PANO1, PANX1, PANX2, PAOX, PAPLN, PAPOLA, PAPOLG, PAPPA, PAPSS1, PAPSS2, PAQR3, PAQR4, PAQR5, PAQR6, PAQR7, PAQR8, PAQR9, PARD3, PARD3B, PARD6A,
PARD6B, PARD6G, PARG, PARK7, PARL, PARM1, PARN, PARP1, PARP10, PARP11, PARP12, PARP14, PARP15, PARP16, PARP2, PARP3, PARP4, PARP6, PARP8, PARP9, PARPBP, PARS2, PARVA, PARVB, PARVG,
PASK, PATE2, PATE3, PATJ, PATL1, PATL2, PATZ1, PAWR, PAX1, PAX2, PAX3, PAX5, PAX6, PAX7, PAX8, PAX9, PAXBP1, PAXIP1, PAXX, PBDC1, PBK, PBLD, PBRM1, PBX1, PBX2,
PBX3, PBX4, PBXIP1, PC, PCARE, PCBD1, PCBD2, PCBP1, PCBP2, PCBP3, PCBP4, PCCA, PCCB, PCDH1, PCDH10, PCDH11X, PCDH11Y, PCDH12, PCDH15, PCDH17, PCDH18, PCDH19, PCDH20, PCDH7, PCDH8,
PCDH9, PCDHA13, PCDHA7, PCDHAC1, PCDHAC2, PCDHB1, PCDHB11, PCDHB16, PCDHB2, PCDHB4, PCDHB7, PCDHB8, PCDHB9, PCDHGA10, PCDHGA11, PCDHGA12, PCDHGA3, PCDHGA6, PCDHGA7, PCDHGA9, PCDHGB1, PCDHGB2, PCDHGB4, PCDHGB5, PCDHGC3,
PCDHGC4, PCDHGC5, PCED1A, PCED1B, PCF11, PCGF1, PCGF2, PCGF3, PCGF5, PCGF6, PCID2, PCIF1, PCK1, PCK2, PCLAF, PCLO, PCM1, PCMT1, PCMTD1, PCMTD2, PCNA, PCNP, PCNT, PCNX1, PCNX2,
PCNX3, PCNX4, PCOLCE, PCOLCE2, PCP4, PCP4L1, PCSK1, PCSK1N, PCSK2, PCSK4, PCSK5, PCSK6, PCSK7, PCSK9, PCTP, PCYOX1, PCYOX1L, PCYT1A, PCYT1B, PCYT2, PDAP1, PDCD1, PDCD10, PDCD11, PDCD2,
PDCD2L, PDCD4, PDCD5, PDCD6, PDCD6IP, PDCD7, PDCL, PDCL3, PDE10A, PDE11A, PDE12, PDE1A, PDE1B, PDE1C, PDE2A, PDE3A, PDE3B, PDE4A, PDE4B, PDE4C, PDE4D, PDE4DIP, PDE5A, PDE6B, PDE6D,
PDE7A, PDE7B, PDE8A, PDE8B, PDE9A, PDF, PDGFA, PDGFB, PDGFC, PDGFD, PDGFRA, PDGFRB, PDGFRL, PDHA1, PDHB, PDHX, PDIA3, PDIA4, PDIA5, PDIA6, PDIK1L, PDK1, PDK2, PDK3, PDK4,
PDLIM1, PDLIM2, PDLIM3, PDLIM4, PDLIM5, PDLIM7, PDP1, PDP2, PDPK1, PDPN, PDPR, PDRG1, PDS5A, PDS5B, PDSS1, PDSS2, PDX1, PDXDC1, PDXK, PDXP, PDZD11, PDZD2, PDZD4, PDZD7, PDZD8,
PDZD9, PDZK1, PDZK1IP1, PDZRN3, PEA15, PEAK1, PEAK3, PEAR1, PEBP1, PEBP4, PECAM1, PECR, PEDS1, PEDS1-UBE2V1, PEF1, PEG10, PEG3, PELI1, PELI2, PELI3, PELO, PELP1, PEMT, PENK, PEPD,
PER1, PER2, PER3, PERCC1, PERM1, PERP, PES1, PET100, PET117, PEX1, PEX10, PEX11A, PEX11B, PEX11G, PEX12, PEX13, PEX14, PEX16, PEX19, PEX2, PEX26, PEX3, PEX39, PEX5, PEX5L,
PEX6, PEX7, PFAS, PFDN1, PFDN2, PFDN4, PFDN5, PFDN6, PFKFB1, PFKFB2, PFKFB3, PFKFB4, PFKL, PFKM, PFKP, PFN1, PFN2, PFN3, PFN4, PGAM1, PGAM5, PGAP1, PGAP2, PGAP3, PGAP4,
PGAP6, PGBD1, PGBD2, PGBD3, PGBD4, PGBD5, PGCKA1, PGD, PGF, PGGHG, PGGT1B, PGK1, PGK2, PGLS, PGLYRP2, PGLYRP3, PGLYRP4, PGM1, PGM2, PGM2L1, PGM3, PGM5, PGP, PGPEP1, PGPEP1L,
PGR, PGRMC1, PGRMC2, PGS1, PHACTR1, PHACTR2, PHACTR3, PHACTR4, PHAF1, PHAX, PHB1, PHB2, PHC1, PHC2, PHC3, PHETA1, PHETA2, PHEX, PHF1, PHF10, PHF11, PHF12, PHF13, PHF14, PHF19

Transcription factor: E2F1 (E2F transcription factor 1)
